Organism: Homo sapiens
Source: Harmonizome dataset GO Biological Process Annotations 2015
Set type: biological process

Genes (10):
- NME5 (NME/NM23 family member 5)
- CAD (carbamoyl-phosphate synthetase 2, aspartate transcarbamylase, and dihydroorotase)
- NME9 (NME/NM23 family member 9)
- NME4 (NME/NM23 nucleoside diphosphate kinase 4)
- NME6 (NME/NM23 nucleoside diphosphate kinase 6)
- NME7 (NME/NM23 family member 7)
- NME3 (NME/NM23 nucleoside diphosphate kinase 3)
- RP2 (RP2 activator of ARL3 GTPase)
- NME1 (NME/NM23 nucleoside diphosphate kinase 1)
- NME8 (NME/NM23 family member 8)

Gene list: utp biosynthetic process
The chemical reactions and pathways resulting in the formation of UTP, uridine (5'-)triphosphate. (Gene Ontology, GO_0006228)
Link: http://amigo.geneontology.org/amigo/term/GO:0006228
